HAND1 (heart and neural crest derivatives expressed 1)
Homo sapiens, ChEA3 tissue library, heart

Content: genes co-expressed with the factor in samples of this tissue

Co-expressed genes (300):
MAB21L2, NHERF1, HTR1E, SPTBN2, PITX2, GPRC5C, RSPO4, PROK1, KRT24, PMEL, KRT19, DRD2, GCGR, DSG4, FRZB, HOXB5, RPP25, CRB2, NME4, TCEAL5, HOXB8, CREB3L3, ASIC2, LHX2, RHOU,
IGDCC3, KRT8, TMEM235, NKX2-3, PODXL, MDK, TMEM255A, SERPINB9, MAPK8IP2, FGFR3, MCOLN3, PCDH8, MBOAT4, FOXF1, LRRN2, KEL, AKAP4, GRHL3, STAC, STRA6, IGF2, UPK2, CACNG4, NCCRP1, PSD,
BMF, TMEM88, LRRTM1, SLC39A2, MGAT3, CCNE1, TUBB, CELF3, FGFR2, VWA5A, CYMP, RSPO1, SLC4A8, HAPLN4, RBBP8NL, SLC7A8, AMHR2, HOXB6, SSC4D, SACK1H, CDH3, KRT16P2, RAB11FIP3, TMEM98, LLGL2,
KRT8P48, PRDM6, CYB5D1, SRC, KRT19P1, SSBP3, CPSF1, NAALAD2, POU4F1, LUM, REC8, EFNA2, RP11-371A22.1, CPZ, RABL6, SOAT2, CDC42BPG, LPAR2, TMEM141, ENTPD8, PKDCC, NRM, QPRT, IGLON5, DSG2,
SOWAHB, GYG2, RIPOR3, SDK1, IPO5P1, EFNB3, WFIKKN1, KRT16P1, FSCN1, LRFN1, KRT8P36, FBN3, SV2A, BNC1, GPR20, TTLL4, ITM2C, MYRF, PLXNA2, FZD8, RERG, MACROH2A2, CSRP2, RHOXF1P3, CAMSAP3,
BEX1, CDH24, HIC2, LMNB1, MDFI, DLX3, GAP43, ARID3A, LRRC61, TIMELESS, GNG13, DMRTC1B, PAK4, FOXM1, PRR5, RP11-174O3.1, KRT222, SMO, KRT16P3, HNRNPM, ARHGAP36, MSX1, PTMS, B4GALNT4, ZWINT,
AMN, MEIS3, PARD6G, PRODH2, STX3, KIFC1, MAGEL2, SYNGAP1, PCDHB5, MYBL2, LIG1, SLC2A1, SSRP1, SEPTIN9, VANGL2, STX18, TLE1, S100A10, FOXP4, TPSP2, PGAP6, CTSV, H2AX, FZD2, CDKN1C,
FOXI3, GATA5, MOV10, KHDRBS1, APOC1, ADCY10, LEPROTL1, SLC25A13, SMARCB1, CACNA2D2, KHSRP, CCAR2, CPXM1, PRKCZ, SOX12, RELN, CHTF18, DPEP1, EZR, CPSF4, BMP4, HOXB2, GALE, CCDC97, AL049829.1,
TCF3, MEX3A, FUS, PRRT4, KIF26A, LLGL1, CDK4, NECTIN2, PHGDH, MARCKSL1, ELOVL6, CCNJL, DSC2, IGF2BP2, GNPDA1, LMNB2, PRPF19, PBX2, MVB12A, HDAC2, CCNB1, PI4KAP2, CAB39L, PLSCR5, ESPL1,
DENND1A, KDM6B, CRMP1, PATZ1, BST2, LYPLA2, TRIM6, RAB37, PTBP1, UBA1, SEMA4C, EFS, BAIAP3, SMARCD1, MTG1, INAVA, CDCA4, PIAS4, PSRC1, NTF4, RNASEH2A, GALNT8, NUP62, PLPPR3, PROM1,
AC243734.1, SLC5A6, RPS6KA1, SHC2, CDCA8, HNRNPA0, NUDT10, DLX4, TSPYL3, PCDHA11, GTSE1, CCDC42, PDE9A, SAE1, C20orf96, SMARCA4, BRD8, SP9, TMEFF1, JPT2, MEX3D, TEAD2, SPSB4, RBM15B, ASH2L,
CXXC1, EEF1GP1, GRM8, KPNA2, EEIG1, RNF44, CCDC120, HMGB3, RGS16, HSD17B14, FBXO10, PAFAH1B3, BCL9, SDC4, UGT3A2, PCGF2, IGDCC4, HNRNPA3, GREM2, GMNN, GGT1, CBX1, TMEM200B, NICOL1, HNRNPA2B1
